Organism: Homo sapiens
Source: ChEA3 tissue library, osteoblast
Content: genes co-expressed with the factor in samples of this tissue

Co-expressed genes (300):
SF3A2, KLF16, U2AF2, PPP5C, SLC19A1, UBQLN4, RAVER1, MED16, CNOT3, RELA, SF3B4, GSK3A, KHSRP, CSK, SGTA, TRIM28, SMARCB1, UBE2I, RNPS1, JPT2, DNM2, HSF1, WBP11, RTL8A, SF3A1,
PTBP1, SMPD4, TMEM201, DCAF15, ELAVL1, TRAP1, VANGL2, EEFSEC, BRME1, PSMF1, DNAJA3, RBM42, APEX2, USP11, PTMS, CPTP, PMPCA, CCDC86, DBN1, EDC3, SPINDOC, BOP1, VGF, SHKBP1, ZNF628,
SRP68, TMEM222, MRPS2, NFYC, REEP6, MYRF, SZRD1, NOC4L, ITGB4, BAG6, SAP30BP, CCND3, POLDIP3, GOT2, TFEB, HDAC1, PRPF19, NOC2L, REEP4, MEN1, GRWD1, TMEM177, CCDC137, CNIH2, SNRPA,
GMEB2, ELAC2, NECTIN2, ZC3H18, DDX23, RBM4, CDPF1, SCAF1, PSMD3, PIANP, KCNAB3, RAB1B, ACD, DDX56, SF1, FARSA, NSFL1C, CD2BP2, PRMT5, HNRNPAB, CIZ1, MED24, TBC1D10B, PRCC, TELO2,
AP2A2, PLAGL2, GART, NELFCD, GEMIN4, SUV39H1, TRAF2, GTF2H4, UBALD1, EHD4, SRRT, FXR2, CSNK1D, SALL2, PIP5K1A, ZNF296, ZNF414, MCM7, PUF60, PCIF1, PDCD2L, GTF3C5, PPP2R5D, INPP5J, ARHGDIA,
ENTR1, RAB35, DUS2, HNRNPL, RANBP3, EFTUD2, CD274, ARMC7, PRPF6, THOP1, EPN1, NRGN, IL2RB, ERAL1, CSTF2, SMG5, VPS72, GTPBP1, SCAND3, CTB-50L17.10, DNAJC11, MAP3K11, POLD1, PRMT1, MCM5,
NOP2, PANK4, PLCB2, TBL3, COPS6, TAF6, DAXX, VARS1, NUP85, JMJD7, H1-10, SINHCAF, PRKCQ, TUFM, MCM2, MDH2, DCTN2, SENP3, LARGE2, NUP93, RANGAP1, RPA1, MYC, NRM, PA2G4,
PEX14, ZNF653, ORC1, F12, AAMP, POLDIP2, PPAN, PSME3, LIG1, PFAS, SH3BP1, CDCA4, AP1B1, WDR5, USP10, HAUS5, PTOV1, CLUH, IFRD2, PRPF4, CCT3, SLC35F2, TOE1, PRPF31, EPHA2,
SF3B2, MCM3, STX5, CCDC71, EEF1G, GPKOW, UTP4, POLA2, NRSN2, HASPIN, OGDHL, TMEM39B, FAM131C, KLHL23, SUGP1, APEX1, PFN1, PES1, CHTOP, TUBB4B, EIF2B4, RPUSD1, HMGA1, TUBG1, NLE1,
NPLOC4, ZNF787, CDC25A, RBM10, RPAP1, NT5DC2, STIP1, NOLC1, PTMA, SSRP1, ARAF, RNF40, ZNF185, STAU1, TUT1, DPH2, MAEA, RFWD3, GNAI2, TUBA1B, CDK16, PGAM5, CDC34, HSPBP1, PPP1CA,
CAD, MYBL2, DDX28, SYMPK, RABL6, MED22, YJU2, HES7, ATIC, TNFRSF8, PTPA, SIGMAR1, RUVBL2, GCK, CYP2S1, SIPA1, KLC2, E2F1, FTSJ3, CHTF8, NMT1, CASKIN2, RECQL4, FASTKD4, POLRMT,
MAZ, ARAP3, XRCC6, RALY, FANCG, BOK, EIF4A1, ASCC2, EIF4A3, FKBP4, USB1, CDCA7, SP6, DMAC2, UQCRC1, CMTM7, RAB5C, OTUB1, GPRIN1, CHERP, MBOAT7, NELFB, ILF2, SHB, NDUFV1

Transcription factor: FOXP4 (forkhead box P4)
